# actin-myosin filament sliding

Organism: Sus scrofa
Source: Gene Ontology annotations
Aspect: biological process
Evidence codes: IEA electronic annotation

The sliding movement of actin thin filaments and myosin thick filaments past each other.

Genes annotated directly (1):
- ACTC1 (actin alpha cardiac muscle 1): involved in, IEA

Further genes annotated to more specific terms (3):
- MYL6 (myosin light chain 6)
- TNNT2 (troponin T2, cardiac type)
- MYH7 (myosin heavy chain 7)

Identifier: GO:0033275
Parent terms: is a actin-mediated cell contraction
Child terms with annotated genes: muscle filament sliding (3)
